Organism: Candida tropicalis MYA-3404
Source: Gene Ontology annotations
Aspect: molecular function
Evidence codes: IEA electronic annotation

Genes annotated directly (1):
- CTRG_05126: enables, IEA

GO term: histidinol-phosphatase activity
Catalysis of the reaction: L-histidinol phosphate + H2O = L-histidinol + phosphate.
Identifier: GO:0004401
Parent terms: is a phosphatase activity
